Organism: Homo sapiens
Source: miEAA, SM2miR mature

microRNAs (2):
hsa-miR-124-3p hsa-miR-18a-5p

microRNA set: Harmaline
